GO term: pyruvate biosynthetic process
Species: Homo sapiens
Database: Gene Ontology annotations
Description: The chemical reactions and pathways resulting in the formation of pyruvate, 2-oxopropanoate.
Identifier: GO:0042866
Synonyms: pyruvate anabolism; pyruvate biosynthesis; pyruvate formation; pyruvate synthesis
Parent terms: is a pyruvate metabolic process; is a monocarboxylic acid biosynthetic process
Aspect: biological process
Evidence codes: IDA direct assay; IEA electronic annotation; TAS traceable author statement

Genes annotated directly (8):
- HOGA1 (4-hydroxy-2-oxoglutarate aldolase 1): involved in, IDA PMID:21998747
- ME3 (malic enzyme 3): involved in, IDA PMID:7818469
- PCK2 (phosphoenolpyruvate carboxykinase 2, mitochondrial): involved in, IEA
- PKLR (pyruvate kinase L/R): involved in, TAS; IEA
- PKM (pyruvate kinase M1/2): involved in, TAS; IEA
- SDS (serine dehydratase): involved in, IDA PMID:15689518
- SRR (serine racemase): involved in, IDA PMID:18812225
- VDAC1 (voltage dependent anion channel 1): involved in, TAS
